Set: 20436685-ST6-2
Species: Homo sapiens
Database: Harmonizome dataset GeneSigDB Published Gene Signatures
Study: PMID:20436685
Link: http://genesigdb.org/genesigdb/signaturedetail.jsp?signatureId=20436685-ST6-2
Set type: PubMedID
Association: gene-PubMedID associations by PubMedID of publication reporting gene signature
Measurement: association by data aggregation

Genes (170):
CEP162, CLEC2D, IRF8, HSD17B6, LUC7L3, SRSF1, HIVEP2, SEPTIN11, USO1, FUT9, EEF1B2P3, PLCL1, REST, PTP4A1, WDR45B, TCAF1, MTMR4, NFATC1, UST, CSNK2A2, CASC3, LARS1, CIRSR, ANKRA2, SLC25A36,
SNORA3A, ARGLU1, ABCA5, SETBP1, BANK1, ZNF292, SOX2, CDC40, MEF2C, PAPSS2, POSTN, SRSF10, CEP350, KLHL4, ADAM23, HMGN5, CCL18, MARCHF3, AK2, PCGF3, GK, DDAH1, IRS1, RPL12P11, HNRNPD,
TRIM13, AUTS2, SOX3, OCA2, GSTA1, SOCS5, EHBP1, FAM163A, PNPLA4, PPBPP2, MTF2, UBE2B, TPP2, SF3B1, RAB22A, CRYZL1, GLS, TRPC6, PLAU, CLINT1, GAD1, NEXN, MAGI2, MARK1, RBM26,
ZNF652, GSTA3, HCG4, PCSK6, UFL1, CLN5, ZNF277, BAALC, AGPAT5, ZBED5, DLK1, KCNMB2, BHMT, HSD3BP2, INSL3, MBOAT2, CCDC87, SRSF8, ADCY1, PIK3CG, XYLT1, NXF2B, VPS13B, ZNF204P, PWP1,
ZSCAN9, SEPTIN8, ACTN3, GNE, SETX, MAP7, GPR37, NCR3, SMS, ZMYM4, ORAI3, FUT4, SLITRK5, NCALD, KCNQ1, EDA2R, ICE1, VEGFC, AGBL3, RPLP0, NOX1, GCLC, HNRNPDL, LSM12, CRYBB1,
TNC, VIPR2, IFT74, ST8SIA1, SORD, ZBBX, CCP110, DNAJC6, MYOF, ABCE1, ARMCX5, PRDM4, RPS14, ZSCAN12, KATNB1, MYB, TPRKB, MAK, TUBGCP3, RAD17, CCDC181, GEMIN8, EML2, SEC24A, FAM13A,
BLTP3B, RASGRP1, TBXA2R, SSR3, DNAH7, FRY, DOCK1, PRKACB, GPLD1, ZMYM2, OGT, EIF1AX, MIER2, FNDC3A, SI, LILRB2, CD52, MCAM, TFAM, NBPF15
